CBF1 (AT4G25490) (part 2 of 2)
Arabidopsis thaliana, AGRIS AtRegNet

DAP-seq targets, PMID 27203113, continued:
AT4G18570, AT4G18650, AT4G18660, AT4G18670, AT4G18680, AT4G18940, AT4G18975, AT4G19070, AT4G19220, AT4G19270, AT4G19380, AT4G19400, AT4G19430, AT4G19480, AT4G19520, AT4G19610, AT4G19720, AT4G19730, AT4G19760, AT4G19830, AT4G20006, AT4G20210, AT4G20310, AT4G20320, AT4G20510,
AT4G20700, AT4G20730, AT4G20770, AT4G20820, AT4G20840, AT4G20880, AT4G20920, AT4G21213, AT4G21323, AT4G21366, AT4G21437, AT4G21570, AT4G21740, AT4G21902, AT4G21920, AT4G21930, AT4G22020, AT4G22066, AT4G22090, AT4G22110, AT4G22160, AT4G22190, AT4G22265, AT4G22290, AT4G22380,
AT4G22505, AT4G22580, AT4G22592, AT4G22610, AT4G22620, AT4G22640, AT4G23420, AT4G23520, AT4G23530, AT4G23540, AT4G23730, AT4G23740, AT4G23760, AT4G23915, AT4G23930, AT4G23950, AT4G24090, AT4G24110, AT4G24160, AT4G24170, AT4G24530, AT4G24600, AT4G24760, AT4G24780, AT4G24805,
AT4G24970, AT4G25300, AT4G25310, AT4G25320, AT4G25433, AT4G25620, AT4G25660, AT4G25730, AT4G25835, AT4G25845, AT4G25920, AT4G25930, AT4G26055, AT4G26120, AT4G26190, AT4G26370, AT4G26460, AT4G26540, AT4G26600, AT4G26830, AT4G26870, AT4G27020, AT4G27050, AT4G27220, AT4G27240,
AT4G27435, AT4G27510, AT4G27560, AT4G27720, AT4G27875, AT4G28070, AT4G28080, AT4G28100, AT4G28140, AT4G28200, AT4G28330, AT4G28350, AT4G28405, AT4G28410, AT4G28650, AT4G28703, AT4G28800, AT4G28930, AT4G29000, AT4G29020, AT4G29030, AT4G29090, AT4G29120, AT4G29310, AT4G29400,
AT4G29440, AT4G29570, AT4G29580, AT4G29620, AT4G29640, AT4G29690, AT4G29735, AT4G29780, AT4G29905, AT4G30090, AT4G30150, AT4G30250, AT4G30370, AT4G30490, AT4G30650, AT4G30780, AT4G30830, AT4G31010, AT4G31020, AT4G31030, AT4G31136, AT4G31140, AT4G31250, AT4G31290, AT4G31460,
AT4G31760, AT4G31875, AT4G31880, AT4G31890, AT4G31980, AT4G32090, AT4G32140, AT4G32190, AT4G32220, AT4G32272, AT4G32330, AT4G32378, AT4G32530, AT4G32780, AT4G32800, AT4G32860, AT4G33040, AT4G33060, AT4G33070, AT4G33140, AT4G33660, AT4G33730, AT4G33870, AT4G33905, AT4G33940,
AT4G33980, AT4G34103, AT4G34170, AT4G34480, AT4G34500, AT4G34540, AT4G34588, AT4G34670, AT4G34910, AT4G34930, AT4G34960, AT4G34975, AT4G35070, AT4G35140, AT4G35240, AT4G35320, AT4G35370, AT4G35510, AT4G35820, AT4G35850, AT4G35985, AT4G36010, AT4G36052, AT4G36080, AT4G36150,
AT4G36195, AT4G36370, AT4G36500, AT4G36510, AT4G36580, AT4G36610, AT4G36640, AT4G36660, AT4G36850, AT4G36970, AT4G36980, AT4G37250, AT4G37420, AT4G37483, AT4G37553, AT4G37660, AT4G37690, AT4G37895, AT4G38030, AT4G38080, AT4G38090, AT4G38140, AT4G38260, AT4G38401, AT4G38405,
AT4G38552, AT4G38660, AT4G38760, AT4G38810, AT4G38900, AT4G38980, AT4G39050, AT4G39060, AT4G39110, AT4G39170, AT4G39345, AT4G39360, AT4G39550, AT4G39570, AT4G39672, AT4G39675, AT4G39760, AT4G39795, AT4G39838, AT4G39952, AT4G39955, AT4G40045, AT4G40050, AT4G40065, AT59,
AT5G01020, AT5G01110, AT5G01160, AT5G01170, AT5G01215, AT5G01280, AT5G01300, AT5G01380, AT5G01460, AT5G01595, AT5G01670, AT5G01790, AT5G01849, AT5G01880, AT5G01881, AT5G01890, AT5G01980, AT5G02021, AT5G02330, AT5G02430, AT5G02450, AT5G02460, AT5G02640, AT5G02710, AT5G02970,
AT5G03030, AT5G03100, AT5G03130, AT5G03140, AT5G03380, AT5G03390, AT5G03660, AT5G03795, AT5G03900, AT5G04060, AT5G04070, AT5G04160, AT5G04170, AT5G04235, AT5G04250, AT5G04310, AT5G04420, AT5G04550, AT5G04680, AT5G04690, AT5G04760, AT5G04810, AT5G04960, AT5G05025, AT5G05090,
AT5G05140, AT5G05190, AT5G05220, AT5G05320, AT5G05330, AT5G05430, AT5G05530, AT5G05550, AT5G05750, AT5G05790, AT5G05820, AT5G05965, AT5G06060, AT5G06165, AT5G06260, AT5G06270, AT5G06440, AT5G06540, AT5G06634, AT5G06670, AT5G06700, AT5G06930, AT5G07020, AT5G07030, AT5G07140,
AT5G07420, AT5G07570, AT5G07710, AT5G07760, AT5G07870, AT5G07940, AT5G07950, AT5G07960, AT5G07970, AT5G07980, AT5G08060, AT5G08360, AT5G08450, AT5G08460, AT5G08540, AT5G08580, AT5G09210, AT5G09390, AT5G09430, AT5G09540, AT5G09620, AT5G09760, AT5G09800, AT5G09820, AT5G09975,
AT5G10040, AT5G10110, AT5G10120, AT5G10130, AT5G10150, AT5G10340, AT5G10350, AT5G10410, AT5G10420, AT5G10630, AT5G10700, AT5G10750, AT5G10760, AT5G10830, AT5G10900, AT5G11000, AT5G11020, AT5G11090, AT5G11225, AT5G11230, AT5G11325, AT5G11416, AT5G11470, AT5G11570, AT5G11580,
AT5G11720, AT5G11760, AT5G11770, AT5G11840, AT5G11850, AT5G11900, AT5G11940, AT5G11960, AT5G12050, AT5G12070, AT5G12100, AT5G12323, AT5G12460, AT5G12900, AT5G12940, AT5G13030, AT5G13070, AT5G13200, AT5G13210, AT5G13240, AT5G13260, AT5G13310, AT5G13340, AT5G13360, AT5G13470,
AT5G13520, AT5G13560, AT5G13810, AT5G13830, AT5G14030, AT5G14080, AT5G14110, AT5G14130, AT5G14210, AT5G14230, AT5G14370, AT5G14440, AT5G14495, AT5G14540, AT5G14590, AT5G14680, AT5G14840, AT5G14860, AT5G14890, AT5G15010, AT5G15040, AT5G15120, AT5G15140, AT5G15581, AT5G15620,
AT5G15640, AT5G15700, AT5G15740, AT5G15750, AT5G15820, AT5G15870, AT5G16010, AT5G16030, AT5G16040, AT5G16100, AT5G16160, AT5G16210, AT5G16235, AT5G16280, AT5G16300, AT5G16380, AT5G16550, AT5G16740, AT5G17100, AT5G17210, AT5G17250, AT5G17340, AT5G17360, AT5G17460, AT5G17540,
AT5G17570, AT5G17700, AT5G17780, AT5G17795, AT5G17830, AT5G17847, AT5G17900, AT5G18130, AT5G18210, AT5G18220, AT5G18320, AT5G18350, AT5G18430, AT5G18470, AT5G18500, AT5G18540, AT5G18710, AT5G18850, AT5G18940, AT5G18970, AT5G18990, AT5G19025, AT5G19030, AT5G19070, AT5G19095,
AT5G19100, AT5G19120, AT5G19172, AT5G19315, AT5G19370, AT5G19570, AT5G19630, AT5G19640, AT5G19670, AT5G19730, AT5G19740, AT5G19840, AT5G19890, AT5G19960, AT5G20110, AT5G20160, AT5G20550, AT5G20560, AT5G20790, AT5G20800, AT5G20820, AT5G20860, AT5G20870, AT5G20880, AT5G20885,
AT5G21020, AT5G21100, AT5G21110, AT5G21280, AT5G21535, AT5G22070, AT5G22080, AT5G22100, AT5G22160, AT5G22190, AT5G22310, AT5G22320, AT5G22390, AT5G22430, AT5G22540, AT5G22550, AT5G22660, AT5G22690, AT5G22760, AT5G22840, AT5G23160, AT5G23212, AT5G23280, AT5G23350, AT5G23510,
AT5G23520, AT5G23610, AT5G23700, AT5G23850, AT5G23920, AT5G23930, AT5G23950, AT5G24000, AT5G24155, AT5G24320, AT5G24340, AT5G24570, AT5G24580, AT5G24640, AT5G24760, AT5G24820, AT5G25210, AT5G25280, AT5G25290, AT5G25360, AT5G25470, AT5G25752, AT5G25950, AT5G26110, AT5G26630,
AT5G26730, AT5G26790, AT5G26912, AT5G26960, AT5G27095, AT5G27220, AT5G27345, AT5G27370, AT5G27470, AT5G27690, AT5G27770, AT5G27810, AT5G27920, AT5G27930, AT5G28052, AT5G28170, AT5G28280, AT5G28295, AT5G28300, AT5G28370, AT5G28463, AT5G28468, AT5G28675, AT5G28700, AT5G28823,
AT5G28826, AT5G28865, AT5G28927, AT5G28935, AT5G28960, AT5G29040, AT5G29577, AT5G29613, AT5G30460, AT5G31651, AT5G31668, AT5G32520, AT5G32925, AT5G33330, AT5G33382, AT5G33533, AT5G34790, AT5G34838, AT5G34866, AT5G34930, AT5G35066, AT5G35069, AT5G35100, AT5G35425, AT5G35430,
AT5G35510, AT5G35570, AT5G35605, AT5G35760, AT5G35777, AT5G35860, AT5G35926, AT5G35935, AT5G35970, AT5G36100, AT5G36210, AT5G36900, AT5G36937, AT5G37050, AT5G37145, AT5G37170, AT5G37270, AT5G37310, AT5G37476, AT5G37480, AT5G37485, AT5G37540, AT5G37550, AT5G37620, AT5G38197,
AT5G38210, AT5G38300, AT5G38310, AT5G38460, AT5G38550, AT5G38710, AT5G38720, AT5G38750, AT5G38790, AT5G38820, AT5G38990, AT5G39000, AT5G39020, AT5G39090, AT5G39230, AT5G39370, AT5G39390, AT5G39410, AT5G39532, AT5G39533, AT5G39970, AT5G40150, AT5G40310, AT5G40450, AT5G40460,
AT5G40540, AT5G40660, AT5G40720, AT5G40800, AT5G40900, AT5G41140, AT5G41190, AT5G41270, AT5G41280, AT5G41330, AT5G41450, AT5G41460, AT5G41470, AT5G41540, AT5G41580, AT5G41590, AT5G41670, AT5G41710, AT5G41760, AT5G41810, AT5G41850, AT5G41870, AT5G41900, AT5G41940, AT5G42050,
AT5G42060, AT5G42092, AT5G42210, AT5G42250, AT5G42370, AT5G42405, AT5G42570, AT5G42635, AT5G42720, AT5G42825, AT5G42840, AT5G42850, AT5G42860, AT5G42910, AT5G42955, AT5G43020, AT5G43040, AT5G43150, AT5G43400, AT5G43530, AT5G43680, AT5G43690, AT5G43870, AT5G43950, AT5G44040,
AT5G44060, AT5G44080, AT5G44220, AT5G44260, AT5G44286, AT5G44320, AT5G44400, AT5G44410, AT5G44417, AT5G44562, AT5G44565, AT5G44570, AT5G44575, AT5G44630, AT5G44680, AT5G44710, AT5G44720, AT5G44850, AT5G44980, AT5G45230, AT5G45275, AT5G45360, AT5G45670, AT5G45715, AT5G45730,
AT5G45880, AT5G45920, AT5G46040, AT5G46195, AT5G46595, AT5G46600, AT5G46610, AT5G46720, AT5G46820, AT5G46870, AT5G46874, AT5G46890, AT5G46900, AT5G47020, AT5G47050, AT5G47090, AT5G47229, AT5G47290, AT5G47360, AT5G47380, AT5G47420, AT5G47550, AT5G47570, AT5G47600, AT5G47660,
AT5G47800, AT5G48020, AT5G48270, AT5G48340, AT5G48480, AT5G48560, AT5G48770, AT5G48780, AT5G48790, AT5G48970, AT5G49110, AT5G49120, AT5G49138, AT5G49170, AT5G49180, AT5G49220, AT5G49280, AT5G49320, AT5G49334, AT5G49350, AT5G49435, AT5G49440, AT5G49530, AT5G49560, AT5G49600,
AT5G49665, AT5G49700, AT5G49790, AT5G49800, AT5G49920, AT5G50010, AT5G50011, AT5G50012, AT5G50040, AT5G50100, AT5G50150, AT5G50170, AT5G50230, AT5G50270, AT5G50860, AT5G51180, AT5G51260, AT5G51420, AT5G51440, AT5G51490, AT5G51520, AT5G51590, AT5G51670, AT5G51800, AT5G51890,
AT5G51910, AT5G51920, AT5G52055, AT5G52130, AT5G52390, AT5G52430, AT5G52530, AT5G52540, AT5G52660, AT5G52880, AT5G53010, AT5G53020, AT5G53050, AT5G53150, AT5G53260, AT5G53270, AT5G53486, AT5G53500, AT5G53750, AT5G53905, AT5G54040, AT5G54067, AT5G54206, AT5G54210, AT5G54300,
AT5G54400, AT5G54531, AT5G54630, AT5G54661, AT5G54700, AT5G54720, AT5G54790, AT5G54855, AT5G54920, AT5G54990, AT5G55040, AT5G55070, AT5G55100, AT5G55180, AT5G55270, AT5G55330, AT5G55507, AT5G55580, AT5G55610, AT5G55660, AT5G55780, AT5G55855, AT5G55875, AT5G55893, AT5G55970,
AT5G56020, AT5G56050, AT5G56100, AT5G56140, AT5G56160, AT5G56240, AT5G56310, AT5G56570, AT5G56850, AT5G56880, AT5G56980, AT5G56990, AT5G57040, AT5G57070, AT5G57080, AT5G57120, AT5G57123, AT5G57310, AT5G57400, AT5G57510, AT5G57570, AT5G57700, AT5G57710, AT5G57720, AT5G57770,
AT5G57887, AT5G58020, AT5G58090, AT5G58150, AT5G58210, AT5G58300, AT5G58375, AT5G58400, AT5G58410, AT5G58480, AT5G58520, AT5G58530, AT5G58610, AT5G58680, AT5G58900, AT5G59020, AT5G59080, AT5G59100, AT5G59140, AT5G59230, AT5G59250, AT5G59305, AT5G59360, AT5G59480, AT5G59732,
AT5G59830, AT5G59945, AT5G60080, AT5G60190, AT5G60250, AT5G60260, AT5G60320, AT5G60460, AT5G60470, AT5G60580, AT5G60615, AT5G60670, AT5G60700, AT5G60760, AT5G60978, AT5G60990, AT5G61050, AT5G61140, AT5G61290, AT5G61330, AT5G61350, AT5G61360, AT5G61412, AT5G61495, AT5G61510,
AT5G61550, AT5G61710, AT5G61880, AT5G61990, AT5G62065, AT5G62280, AT5G62290, AT5G62350, AT5G62560, AT5G62580, AT5G62660, AT5G62720, AT5G62770, AT5G62780, AT5G62865, AT5G62890, AT5G62930, AT5G62960, AT5G63010, AT5G63100, AT5G63130, AT5G63170, AT5G63190, AT5G63370, AT5G63390,
AT5G63410, AT5G63690, AT5G63930, AT5G64090, AT5G64110, AT5G64160, AT5G64250, AT5G64480, AT5G64550, AT5G64552, AT5G64572, AT5G64730, AT5G64950, AT5G65170, AT5G65290, AT5G65300, AT5G65400, AT5G65540, AT5G65590, AT5G65615, AT5G65650, AT5G65660, AT5G65860, AT5G65880, AT5G65960,
AT5G65990, AT5G66150, AT5G66220, AT5G66240, AT5G66310, AT5G66500, AT5G66580, AT5G66607, AT5G66650, AT5G66710, AT5G66720, AT5G66770, AT5G66790, AT5G66810, AT5G66816, AT5G66840, AT5G66940, AT5G67000, AT5G67010, AT5G67130, AT5G67350, AT5G67385, AT5G67490, AT5G67550, AT5G67640,
AT5MAT, ATA1, ATAF1, ATAF2, AtATG18a, ATB' GAMMA, ATBET12, ATBETAFRUCT4, AtCDC48B, ATCHR12, ATCHX13, ATCHX5, ATCHX7, ATCHX8, ATCS, ATCSA-1, ATCSLA09, ATCSLC08, ATCTH, ATG6, ATG8G, ATG8H, ATGLR1.2, ATGP4, ATHAL3B,
ATHB13, AtHB23, ATI1, AtIPCS3, ATK1, ATK2, ATL2, ATL5, ATL9, ATM, ATPD, ATPMEPCRB, ATPMEPCRC, ATPMEPCRD, ATRER1C1, ATS3, ATSAC1B, ATTPPA, ATU2AF35A, ATU2AF65A, AUD1, AUF2, AUG1, AUG4, AUX1,
AVA-P2, AVP1, AXS2, AZG1, AZG2, AZI1, BAG1, BAG3, BAG4, BAM1, BAM5, BB, BBD1, BBX13, BBX14, BBX15, BBX16, BBX17, BBX21, BBX30, BBX31, BCAT3, BCAT4, BCB, BEE1,
BEE2, BEH1, BEH3, BEH4, BEL10, BETA-OHASE 1, BETA-TIP, BETA-VPE, BG3, BGAL10, BGAL14, BGAL16, BGAL3, BGAL9, BGLU1, BGLU10, BGLU16, BGLU17, BGLU19, BGLU28, BGLU29, BGLU3, BGLU4, BGLU45, BGLU47,
BGLU6, BGLU7, BGLU9, BG_PPAP, bHLH093, BHLH100, BHLH92, BIL4, BIP2, BKI1, BLH5, BLH8, BME3, BON2, BOP1, BOR5, BPA1, BPEp, BPM1, BRCC36A, BRCC36B, BRD4, BRIZ1, BRXL4, BSK10,
BSK2, BSK3, BSK6, BSK7, BSK9, BT2, BT3, BTI1, BTI3, BUB3.1, BUBR1, BXL3, BZIP17, bZIP2, BZIP34, bZIP5, bZIP52, bZIP7, BZO2H1, BZR1, BZS1, C/VIF1, C/VIF2, CAC2, CAF1a,
CAF1b, CAK1AT, CAK4, CAM4, CAM5, CAND1, Cand6, CAO, CARB, CASP1, CAT3, CAT4, CAT6, CAX7, CB5-A, CBF1, CCP2, CCR1, CCR4, CCT2, CDEF1, CDKC2, CDKD1;3, CDL1, CDPK6,
CDSP32, CDT1, CEJ1, CEL3, CEN2, CEP3, CER1, CER2, CER3, CER7, CESA1, CESA2, CESA5, CGR3, ChiC, CHL, CHLM, CHR1, CHR11, CHR17, CHR24, CHR5, CHR8, CHX16, CHX18,
CHX24, CHX25, CHX26, chx28, CHX6A, CIA2, CIB1, CIB22, cICDH, CID9, CINV1, CINV2, CIPK12, CIPK15, CIPK2, CIPK25, CIPK3, CIPK4, CIPK5, CK1, CKL13, CKS, CKX2, CKX4, CKX5,
CLC-B, CLC-C, CLC-E, CLC-F, CLE12, CLE14, CLE20, CLE5, CLE6, CLPB2, CLPC1, CLPS3, CLPS5, CML11, CML41, CNGC10, CNGC18, CNI1, CNX2, COB, COBL11, COBL5, COI1, COL3, COL4,
COL5, COL9, COPT3, COQ3, COR15A, COR15B, COR314-TM2, COR413-PM1, COR413IM1, COR47, COX17, CP1, cpHsc70-2, CPK15, CPK4, CPN20, Cpn60alpha2, Cpn60beta4, CPR1, CPSF30, CPSF73-II, cPT4, cPT5, CRCK2, CRD1,
CRF1, CRF10, CRF12, CRF2, CRF3, CRF4, CRF6, CRF7, CRF8, CRK10, CRK19, CRK20, CRK29, CRK30, CRK31, CRK32, CRSH, CRY2, CSI1, CSLA02, CSLA10, CSLB04, CSLC04, CSLD2, CSLD4,
CSLG1, CSP41A, CSY1, CSY3, CTF18, CTL2, CTR1, CUC1, CUC2, CUL4, CXE12, CXE13, CXE18, CXE20, CXIP1, CYCA1;1, CYCB2;3, CYCD1;1, CYCD4;1, CYCJ18, CYCP1;1, cycp3;1, CYN, CYP705A1, CYP705A4,
CYP707A1, CYP707A2, CYP707A3, CYP707A4, CYP71A16, CYP71A19, CYP71A21, CYP71B10, CYP71B21, CYP71B22, CYP71B25, CYP71B30P, CYP71B31, CYP71B32, CYP71B5, CYP72A14, CYP72A15, CYP72A7, CYP735A2, CYP76C2, CYP76C4, CYP77A4, CYP77A6, CYP77B1, CYP78A10,
CYP81D2, CYP81D5, CYP81F2, CYP81F4, CYP82C4, CYP82G1, CYP83A1, CYP84A4, CYP86A1, CYP86A2, CYP86A4, CYP91A2, CYP94B1, CYP94B2, CYP96A15, CYP96A3, CYP96A5, CYP96A7, CYP98A3, CYP98A9, CYS1, CYSA, CYSB, DAA1, DCL1,
DCL4, DCP5-L, DDF1, ddf2, DEAR2, DEAR3, DEG1, DEG3, DELTA-TIP, DEP, DFB, DGK1, DGK7, DGL1, DGR2, DGS1, DI21, DIM1A, DIS2, DJ1A, DJ1B, DJ1F, DL1D, dNK, DOF1,
DOF2, DOF4.7, DOT5, DOX1, DPA4, DPBF2, DPMS2, DRH1, DRIP1, DRP3B, DRT100, DRT102, DRT112, DTX35, DXPS1, E13L3, E2F3, EB1B, EBF1, ECR1, EDA10, EDA11, EDA3, EDA31, EDA34,
EDA36, EDA6, EDE1, EDL3, EDS16, EFE, EFS, EGL3, EHD2, EIF2, EIF2 ALPHA, eIF6A, EIR1, ELC, ELF7, ELIP1, ELO3, emb1129, emb1138, emb1187, emb1211, EMB1270, EMB1467, emb1473, emb1692,
emb1997, EMB2219, EMB2271, EMB2279, EMB2296, EMB2423, emb2444, emb2458, EMB2730, emb2731, emb2742, EMB2756, EMB2770, EMB3011, EMB3114, EMB3135, EMB3136, EME1B, EMP1, ENODL1, ENODL14, ENODL15, ENODL17, ENODL19, ENODL2,
ENODL8, EP3, ER, ERD1, ERD10, ERD14, ERD3, ERD4, ERD5, ERD7, ERD9, ERF11, ERF12, ERF13, ERF3, ERF38, ERF4, ERF53, ERF7, ERF71, ERF8, ERF9, ESL1, ESP, ESP1,
ETP1, EXL4, EXL6, EXLA2, EXLA3, EXO70D1, EXO70H7, EXO84B, EXP3, EXPA10, EXPA15, EXPA19, EXPA7, EXPA9, EXPB1, EXPB2, EXPB3, EXT3, FAB1, FAB1D, FAC1, FAD6, FAR1, FAR5, FBA1,
FBA2, FBA5, FBH2, FBP7, FBW2, FCLY, FD3, FDM2, FDM3, FEI2, FER1, FH3, FH6, FH8, FIM1, FIO1, FIP1, FIP1[V], FIP2, FKBP13, FKD1, FKF1, FLA1, FLA13, FLA15,
FLA16, FLA17, FLA2, FLA7, FLA8, FLA9, FMO, FMO GS-OX3, FMO GS-OX4, FOLT1, FP3, FPF1, FRB1, FRI, FRO1, FRO2, FRS10, FRS3, FRS5, FRS9, FRUCT5, FSD1, FTSH11, FTSH12, FTSZ1-1,
FZF, FZL, G18E, G2484-1, G6PD2, G6PD5, GA1, GA20OX1, GA2OX6, GA3OX2, GA3OX4, GAD2, GAD3, GAD4, GAE1, GAE6, GAF1, GAI, GALS1, GALS3, GAMMA-TIP, GAMT1, GATA11, GATA12, GATA14,
GATA19, GATA4, GATA5, GATA6, GATA7, GATA9, GATL2, GATL3, GATL7, GAUT1, GAUT10, GAUT11, GAUT15, GAUT6, GB2, GBF1, GBF2, GBF6, GC2, GCL1, GCN2, GCR1, GCS1, GDPD2, GDPD4,
GDU3, GDU4, GDU6, GEX3, GGP1, GGPS4, GGR, GH3.1, GH3.17, GH3.4, GH9A1, GH9A4, GH9B1, GH9B18, GH9B7, GH9B8, GH9C2, GH9C3, GID1A, GID1B, GIK, GILP, GIP1, GIS2, GK-1,
GL3, GLC, GlcNAc1pUT1, GLDH, GLIP2, GLR2.2, GLT1, GLX1, GLX2-1, GLX2-5, GLY3, GLYI8, GMD1, GolS1, GolS3, GolS4, GOS12, GPAT2, GPAT6, GPDHC1, GPP1, GPX2, GPX6, GR1, GRF1,
GRF10, GRF2, GRF5, GRP14, GRP16, GRP4, GRP5, GRP9, GRXS13, GSA1, GSL05, GSR2, GSTF10, GSTF11, GSTT2, GSTU13, GSTU24, GSTU5, GSTU6, GT18, GTE2, GTE6, GTE7, GTR1, GulLO6,
GUS1, GXMT1, GYRA, H2AXA, HA3, HAC5, HAG1, HAI2, HAI3, HAK5, HAM1, HAM2, HAP6, HAT1, HAT14, HAT22, HB-1, HB-2, HB-3, HB16, HB18, HB24, HB25, HB32, HB33,
HB34, HB40, HB5, HBT, HCA2, HCD1, HCF136, HD1, HDA6, HDG1, HDG11, HEME2, HEN4, HERK1, HGO, HGPT, HHP1, HIPP20, HIPP27, HIR1, HISN6B, HK3, HKL3, HKT1, HL,
HLS1, HMG1, HOG1, HOL2, HON4, HON5, HOS1, HP6, HPR, HPR3, HRS1, HS1, HSFA3, HSFA9, HSFB2A, HSL1, HSP17.4, HSP70, Hsp70-15, HSPRO2, HTA12, HTA7, HTB2, HVA22A, HVA22C,
HVA22D, HVA22E, HVA22K, HXK3, IAA28, IAA29, IAA33, IAA5, IAMT1, IAR4, IBH1, IBR10, IBR3, IBR5, ICL, ICME-LIKE1, IDD11, IDD12, IDD14, IDD4, IDL5, ILL6, ILP1, ILR1, ILR2,
IMPA-1, IMS2, IND, INP1, INVH, IP5PII, IPT3, IPT6, IPT8, IQD11, iqd15, IQD19, IQD20, iqd21, IQD23, IQD24, IQD31, iqd32, Iqd4, IRE1A, IRT2, IRX12, IRX15-L, ITPK4, JAC1,
JAG, JAR1, JAZ1, JAZ11, JAZ12, JAZ3, JAZ4, JMT, JP630, JRG21, KAI2, KAK, KAN, KAT1, KCO2, KCO5, KCO6, KCR2, KCS11, KCS19, KCS20, KDTA, KEA1, KEA6, KIN1,
KIN11, KIN2, KNAT3, KNAT4, KNAT7, KNATM, KPHMT1, KT2/3, LAC1, LAC10, LAC16, LAC8, LACS1, LACS3, LARP1a, LARP1b, LARP6a, LBA1, LBD11, LBD20, LBD25, LBD29, LCR25, LCR31, LCR32,
LCR43, LCR67, LCR72, LDL1, LEA, LEA18, LEA3, LEA4-5, LECRKA4.1, LECRKA4.2, LECRKA4.3, LFR, LGO, LGT9, LHB1B2, LHCA2, LHCB4.1, LHCB4.2, LHT2, LINC3, LLG3, LNO1, LOG1, LOG6, LOH1,
LOI1, LOL1, LON2, LOX4, LOX5, LPPgamma, LRL1, LRP1, LRX1, LSF1, LSH2, LSH6, LTI30, LTI78, LTL1, LTP, LTP12, LTP2, LTP5, LURE1.2, LYK3, LYK4, LYM1, LYM3, M10,
MAC3A, MAC5C, MAGO, MAKR2, MAKR5, MAKR6, MAM1, MAMI, maMYB, MAN1, MAN2, MAN5, MAP2B, MAP65-8, MAP65-9, MAP70-1, MAP70-2, MAPKKK14, MAPKKK16, MAPKKK18, MAPKKK20, MAPR3, MC1, MC2, MC9,
MCM6, MCM8, MCM9, MCT1, MCT2, MDAR4, MED32, MEE20, MEE21, MEE23, MEE26, MEE27, MEE31, MEE34, MEE38, MEE4, MEE44, MEE5, MEE67, MEF3, MEMB12, MENG, MES10, MES11, MES5,
MES6, MES7, MES9, MGD1, MGL, MGT10, MGT4, MGT7, MIA40, MIND, MIPS3, MIR156e, MIR157a, MIR165b, MIR166a, MIR166d, MIR166g, MIR168b, MIR169b, MIR169c, MIR171b, MIR319a, MIR390a, MIR398a, MIR408,
MIR777, MIR779, MIR824, MIR848, MIR868, MIRO2, MIS12, MKK10, MKK6, MKK7, MKP1, ML1, ML5, MLO5, MLP28, MLS, mMDH2, MMH-1, MMZ3, MOL1, MORF1, MORF6, MOT2, MPK11, MPK12,
MPK20, MPK4, MPK5, MRB1, MRH2, MRLK, MRPL11, MS5, MSBP1, MSH3, MSH6, MSI2, MSL4, MSL5, MSL9, MSR1, MSRB7, MSS1, MSS3, MTHFR1, MTHFR2, mtHsc70-1, mtLPD2, MTM1, MTO1,
MTO3, MTR4, MUB5, MUM4, MUR1, MUR3, MUR4, MURE, MUS81, MYB0, MYB100, MYB108, MYB112, MYB113, MYB119, MYB12, MYB13, MYB22, MYB25, MYB29, MYB32, MYB33, MYB34, MYB3R-5, MYB42,
MYB52, MYB56, MYB57, MYB58, MYB65, MYB67, MYB73, MYB87, MYB98, MYBC1, MYBR1, MYC2, MYC3, NAC003, NAC005, NAC025, NAC027, NAC028, NAC032, NAC042, NAC046, NAC047, NAC048, NAC050, NAC058,
NAC060, NAC062, NAC064, NAC069, NAC073, NAC074, NAC075, NAC089, NAC1, NAC100, NAC2, NAD-ME2, NADP-ME2, NADP-ME4, NAGK, NAGS1, NANA, NAP57, NAPRT1, NAR1, NATA1, NBP35, NCED3, NCRK, NDA1,
NDL2, NDP1, NEK3, NET1A, NF-YA10, NF-YB2, NF-YB8, NF-YC7, NFU4, NGA1, NGA2, NGA4, NHD1, NHL12, NHL2, NIA1, NIC2, NIC3, NIG, NIMIN-2, NIP5;1, NIP6;1, NIT2, NKS1, NLP7,
NodGS, NOI, NP3, NPC2, NPC6, NPH4, NPL41, NPR1, NPU, NPX1, NRAMP2, NRAMP3, NRPB7, NRS/ER, NRT1.1, NRT1.6, NRT1.7, NRT2.5, NRT2.6, NRT2.7, NRT2:1, NSH3, NSI, NST1, NTL8,
NTL9, NTMC2T5.2, NTRA, NTRB, NTRC, NTT, NUA, NUDT11, NUDT2, NUDT21, NUDX1, NUDX26, OBP1, OBP4, OCT3, OCT5, OEP16-1, OFP1, OFP10, OFP12, OFP13, OFP16, OFP4, OFP6, OFP7,
OHP, OLEO4, OMR1, OMTF3, OPCL1, OPR1, OPS, OPT1, OPT4, OSM34, OTP86, OXA1L, OXS2, OZS1, P1R1, P1R3, PAB4, PAB6, PAB7, PAB8, PAC, PAD2, PAI2, PAKRP1, PAL1,
PAL4, PAN, PAO1, PAO3, PAP13, PAP15, PAP2, PAP21, PAPS3, PAR2, PBC1, PBC2, PCK1, PCL1, PCS1, PD1, PDC2, PDC3, PDE247, PDE331, PDE338, PDF1.4, PDF2, PDIL1-3, PDIL1-6,
PDIL5-4, PDLP1, PDLP8, PDX1.1, PDX1.2, PE11, PELPK2, PEPKR2, PER64, PERK12, PERK13, PERK15, PES2, PEX1, PEX12, PEX6, PFA-DSP3, PFI, PFK2, PFK3, PFK5, PG2, PGA4, PGIP1, PGIP2,
PGM2, PGPS2, PGSIP3, PGSIP4, PGSIP8, PH1, PHO1, PHOT1, PHR1, PHS1, PHT1;6, PHT1;9, PHT4;2, PHYA, PI-4KBETA2, PI4K GAMMA 7, PIA1, PID, PIF4, PIF7, PIL5, PIMT2, PIN3, PIN4, PIN5,
PIN6, PIP1;4, PIP2E, PIP5K2, PIP5K6, PIRL1, PIRL8, PIS2, PK1, PK1B, PKP-BETA1, PLA-I{beta]2, PLA-I{gamma}1, PLA2-BETA, PLAT3, PLC1, PLC5, PLDALPHA1, PLDBETA1, PLDP2, PLP3a, PLP3b, PLP8, PLP9, PLPB,
PLR1, Plsp2A, PME3, PME38, PME61, PMEPCRF, PMP, PMR6, PMT2, PNC2, POLH, POM1, POR, PP2-A11, PP2-A13, PP2-A3, PP2-B15, PP2A-1, PP2C5, PP2C52, PP2CG1, PP7, PPDK, pPLAIIIbeta, PPOX,
PPT2, PPX1, PRA1.B1, PRA1.B2, PRA1.E, PRA1.G1, PRA8, PRF3, PRF4, PRF5, PRHA, PRK6, PRL1, PRMT11, ProT3, PRP1, PRP2, PRP4, PRP40C, PRS, PRX52, PSAD-1, PSAT1, PSB27, PSB29,
PSBO1, PSBP-1, PSBP-2, PSBR, PSY1, PSY1R, PTAC13, PTAC15, PTAC5, PTB1, PTR1, PUB12, PUB15, PUB17, PUB18, PUB22, PUB23, PUB4, PUB45, PUB9, PUM20, PUM4, PUP14, PUP4, PUR ALPHA-1,
PUR4, PUR5, PUT4, PWP2, PXY, PYD1, PYD4, PYL12, PYL13, PYL2, PYL5, PYL6, PYL7, PyrD, QUA1, QUA3, QUL1, QWRF2, QWRF8, RAB11c, RAB18, RAB1C, RAB28, RABA1f, RABA5E,
RABB1a, RABB1C, RABG3c, RABH1a, RABH1d, RACK1C_AT, RAD23A, RAD23B, RAD4, RAD51B, RAD51D, RAD9, RALFL14, RALFL19, RALFL24, RALFL31, RALFL33, RALFL34, RAP2.1, RAP2.10, RAP2.12, RAP2.6, RAP2.7, RAP2.9, RAS1,
RAV1, RAV2, RBCS2B, RBE, RBL3, RBOHD, RBP31, RBP47C, RBP47C', RCAR1, RCAR3, RCD1, RCE1, RCI2B, RCI3, RD20, RD22, RD26, RDUF2, RECA2, RECQ4A, RECQL2, REF6, REN1, REP,
REV, RFC2, RFC3, RGF6, RGL3, RGP2, RHA1A, RHA2B, RHA3A, RHA3B, RHC2A, RHD2, RHL1, RHL41, RHON1, RHS12, RIC1, RIC3, RIC6, RIC7, RIE1, RING1A, RKF3, RKL1, RKP,
RL6, RLK, RLK4, RLK902, RLM3, RLP15, RLP19, RLP32, RLP33, RLP34, RLP36, RLP43, RLP53, RNS1, ROC3, ROC5, ROC7, ROD1, ROF1, ROH1, ROL5, ROPGEF1, ROPGEF11, ROPGEF4, ROS3,
ROXY1, RP1, RP2, RPB5C, RPE, RPK1, RPL, RPS15AD, RPS2, RPSAb, RPT1A, RPT4A, RR1, RR23, RRP4, RRP41, RRP41L, RS31, RS31a, RSH4, RSL1, RSR4, RSZ22, RTFL8, RTNLB13,
RTNLB3, RUP1, RUP2, RWA2, RXF26, SAC3B, SADHU10-1, Sadhu4-2, SADHU7-1, SAHH2, SAM-2, SAP7, SAR1, SAT32, SAUR26, SAUR28, SAUR29, SBI1, SBP1, SBT1.3, SBT3.3, SBT3.5, SBT4.12, SBT4.13, SBTI1.1,
SCAMP2, SCAR2, SCL14, SCL3, SCL5, SCL8, SCN1, SCO3, SCPL12, scpl18, scpl20, scpl23, scpl25, scpl39, scpl40, scpl48, SCPL7, SCRL20, SDF2, SDG21, SDR1, SDR2, SDS, SEC14, SEC15A,
SEN1, SEP4, SERAT1;1, SERPIN1, SFC, SFR2, SGP2, SGR5, SGT, SHM4, SHN2, SHR, SHS1, SHV2, SHV3, SHY2, SIB1, SIEL, SIG2, SIP1A, SK1, SK13, SK32, SK4, SK41,
SKdZeta, SKIP5, sks10, sks11, sks12, sks15, sks3, sks5, SKS6, sks8, SLD1, SLD2, SLD5, SLK1, SLOMO, SLP1, SLP2, SLY2, SMC3, SMC5, SMO1-1, SMT1, SMT2, SNRK2.5, SOB3,
SOL1, SOS2, SOS5, SP1L2, SP1L5, SPA2, SPD1, SPDS3, SPHK1, SPHK2, SPL2, SPL8, SPL9, SPPL2, SPPL4, SPS1F, SPS2, SPS2F, SPT42, SPY, SQP2, SQS1, SQS2, SR1, SRC2,
SRF5, SRF7, SRG1, SRO1, SRP3, SRPK4, SRS2, SRS7, SS1, SS2, SS3, SSI2, SSP5, ST2A, STIPL1, STN8, STO, STOMAGEN, STOP1, STP1, STP12, STP6, STR16, STT3A, SUC1,
SUC2, SUC5, SULTR1;3, SULTR3;1, SULTR3;4, SULTR4;1, SUMO3, SUN1, SUN2, SUS1, SUVH5, SUVH7, SUVR2, SUVR4, SVB, SVL2, SVL5, SWEET10, SWEET13, SWEET9, SWI3B, SWP, SYD, SYP111, SYP123,
SYP23, SYP32, SYP72, SYTC, SZF1, TAF13, TAF2, TAF8, TAG1, TAP38, TAS1B, TAS3b, TBL13, TBL16, TBL2, TBL23, TBL24, TBL25, TBL27, TBL38, TBL41, TBL45, TBL5, TBL7, TBL8,
TCP1, TCP11, TCP14, TCP17, TCP4, TCP8, TCP9, TED4, TEL2, TEM1, TERT, TET13, TET14, TET3, TFIIB, TGA3, TH1, TH8, TH9, THO5, TIC, Tic20-I, Tic20-II, Tic22-IV, TIM13,
TIM44-1, TIM50, TINY2, TIP, TIP2, TIP3;1, TIR1, TLP-3, TLP1, TLP2, TLP5, TLP7, TLP8, TMAC2, TMN6, TMT1, TMT2, tny, Toc90, TOE3, TOM2A, TOM3, TOM6, TOPP7, TOPP9,
TOR, TPLATE, TPPE, TPPG, TPPH, TPPI, TPR12, TPR16, TPR3, TPS10, TPS11, TPS21, TPX1, TRANS11, TRFL2, TRM10, TRM13, TRM15, TRM21, TRM22, TRM5, TRM9, TROL, TRP1, TRS120,
TRX z, TRX-M4, TRX5, TRXF1, TSD2, TSF, TSK, TT4, TT5, TT7, TTA2, TTG1, TTL1, TTL3, TTN1, TUB4, Tudor1, Tudor2, UBC1, UBC10, UBC12, UBC13, UBC9, UBL5, UBP12,
UBP19, UBP25, UBQ5, UCC3, UCP5, UDG4, UGP1, UGT71C2, UGT72B3, UGT72E1, UGT72E2, UGT73B2, UGT73B3, UGT74D1, UGT75B1, UGT78D1, UGT78D2, UGT78D3, UGT84A2, UGT84A3, UGT85A4, UGT87A2, UGT89B1, ULT2, UMAMIT11,
UMAMIT15, UMAMIT16-psi, UMAMIT17, UMAMIT20, UMAMIT21, UMAMIT29, UMAMIT32, UMAMIT44, UMAMIT45, UMAMIT7, UNE17, UNE7, UNE9, UNG, UPB1, UPL2, UPL5, UPM1, USPL1, UTR1, UXS1, VAP27-2, VEL1, VEP1, VFB3,
VGT1, VHA-A1, VIIIB, VIM5, VIP2, VLN3, VLN4, VPS11, VPS24.2, VPS35C, VPS46.2, VSR1, VTC2, WAKL3, WAVE2, WAVH1, WAVH2, WCRKC1, WDR5a, WES1, WIN1, WIP3, WIP4, WIP5, WIT1,
WNK1, WOL, WOX1, WOX12, WOX13, WPP2, WR3, WRKY10, WRKY11, WRKY14, WRKY15, WRKY18, WRKY23, WRKY24, WRKY26, WRKY28, WRKY29, WRKY3, WRKY30, WRKY34, WRKY4, WRKY40, WRKY45, WRKY48, WRKY49,
WRKY54, WRKY57, WRKY58, WRKY67, WRR4, WSD1, WUS, WVD2, XCT, XEG113, XERICO, XIA, XIB, XIP1, XLG2, XPO1A, XSP1, XT2, XTH12, XTH13, XTH20, XTH24, XTH28, XTH30, XTH32,
XTH4, XTH6, XTH7, XTH8, XXT3, XXT5, XYL1, XYL4, Y14, YAB3, YAB5, YAO, YKT61, YLS2, YLS5, YLS9, YUC1, YUC11, YUC4, YUC6, YUC7, YY1, ZAT6, ZEU1, ZF14,
ZFP8, ZIFL1, ZIP1, ZIP11, ZIP3, ZIP4, ZIP5, ZKT, ZML1, ZW18, ZYP1a
